Term: neonatal period electroclinical syndrome
Species: Homo sapiens
Database: DISEASES (Jensen lab), knowledge channel; confidence from 1 to 5
Description: An electroclinical syndrome with onset in the neonatal period less than 44 weeks of gestational age.
Identifier: DOID:0050702
Parent terms: is a electroclinical syndrome
Child terms with annotated genes: early infantile epileptic encephalopathy (30); benign neonatal seizures (2)

Genes annotated directly (2):
- KCNQ2 (potassium voltage-gated channel subfamily Q member 2): confidence 5, MedlinePlus
- KCNQ3 (potassium voltage-gated channel subfamily Q member 3): confidence 5, MedlinePlus

Further genes annotated to more specific terms (29):
AIMP1, ALG3, ARX, ATP1A3, BRAT1, CDKL5, CHD2, GABRA1, GABRB1, GABRB3, HCN1, ITPA, KARS1, KCNB1, KCNT1, PIGA, PLCB1, PNKP, QARS1, SCN1A, SCN2A, SCN8A, SLC12A5, SLC25A22, SLC35A2,
SMC1A, STXBP1, TBC1D24, WWOX
